Organism: Homo sapiens
Source: singleCellBase
Tissue: Brain

Markers, PMID 33082953 (2):
- ENG (endoglin)
- NT5E (5'-nucleotidase ecto)

Markers, PMID 33008480 (6):
ASNS LIN28A LMNB1 NES PAX6 SOX2

Markers, PMID 31619793 (35):
- CKS1B (CDC28 protein kinase regulatory subunit 1B)
- CRIPTO (cripto, EGF-CFC family member)
- DMKN (dermokine)
- DPPA4 (developmental pluripotency associated 4)
- EIF4EBP1 (eukaryotic translation initiation factor 4E binding protein 1)
- FOXD3-AS1 (FOXD3 antisense RNA 1)
- FTL (ferritin light chain)
- GAL (galanin and GMAP prepropeptide)
- HMGA1 (high mobility group AT-hook 1)
- L1TD1 (LINE1 type transposase domain containing 1)
- LIN28A (lin-28 RNA binding posttranscriptional regulator A)
- LINC00678 (long independently transcribed non-coding RNA 678)
- MGST1 (microsomal glutathione S-transferase 1)
- MT-CO2 (mitochondrially encoded cytochrome c oxidase II)
- MT1G (metallothionein 1G)
- NME4 (NME/NM23 nucleoside diphosphate kinase 4)
- NR6A1 (nuclear receptor subfamily 6 group A member 1)
- PFN1 (profilin 1)
- PMAIP1 (phorbol-12-myristate-13-acetate-induced protein 1)
- PODXL (podocalyxin like)
- POU5F1 (POU class 5 homeobox 1)
- PRELID1 (PRELI domain containing 1)
- RANBP1 (RAN binding protein 1)
- RARRES2 (retinoic acid receptor responder 2)
- RP11-148B6.1
- RPL12 (ribosomal protein L12)
- RPS2 (ribosomal protein S2)
- SNRPN (small nuclear ribonucleoprotein polypeptide N)
- SRM (spermidine synthase)
- TERF1 (telomeric repeat binding factor 1)
- TPM1 (tropomyosin 1)
- TPM2 (tropomyosin 2)
- UGP2 (UDP-glucose pyrophosphorylase 2)
- USP44 (ubiquitin specific peptidase 44)
- YBX3 (Y-box binding protein 3)

Markers, PMID 31619793 (35):
- LINC00678 (long independently transcribed non-coding RNA 678)
- RP11-1144P22.1
- RPL22L1 (ribosomal protein L22 like 1)
- MFGE8 (milk fat globule EGF and factor V/VIII domain containing)
- PGAM1 (phosphoglycerate mutase 1)
- FOXD3-AS1 (FOXD3 antisense RNA 1)
- TIMM13 (translocase of inner mitochondrial membrane 13)
- DPPA4 (developmental pluripotency associated 4)
- NPM1 (nucleophosmin 1)
- APRT (adenine phosphoribosyltransferase)
- C1QBP (complement C1q binding protein)
- CLDN6 (claudin 6)
- PMAIP1 (phorbol-12-myristate-13-acetate-induced protein 1)
- RARRES2 (retinoic acid receptor responder 2)
- CYBA (cytochrome b-245 alpha chain)
- TKT (transketolase)
- THY1 (Thy-1 cell surface antigen)
- TUBA1C (tubulin alpha 1c)
- MGST1 (microsomal glutathione S-transferase 1)
- LDHA (lactate dehydrogenase A)
- APOE (apolipoprotein E)
- KRT18 (keratin 18)
- TERF1 (telomeric repeat binding factor 1)
- PFN1 (profilin 1)
- POU5F1 (POU class 5 homeobox 1)
- EPCAM (epithelial cell adhesion molecule)
- CRIPTO (cripto, EGF-CFC family member)
- HMGA1 (high mobility group AT-hook 1)
- GSTP1 (glutathione S-transferase pi 1)
- CD24 (CD24 molecule)
- RAN (RAN, member RAS oncogene family)
- CTSC (cathepsin C)
- CKS1B (CDC28 protein kinase regulatory subunit 1B)
- L1TD1 (LINE1 type transposase domain containing 1)
- EIF5A (eukaryotic translation initiation factor 5A)

Markers, PMID 31619793 (36):
H2AZ1, RPL35, DPPA4, M, UGP2, POU5F1, RPS27A, RPS12, DMKN, RPS2, RP11-148B6.1, RPL11, RPS9, HSPE1, GSTP1, RANBP1, APRT, S100A11, RPL12, FOXD3-AS1, PFN1, PTMA, RPL15, FTL, RPS29,
RPL18A, LINC00678, RPS6, CRIPTO, RPL3, RPL8, PRDX1, SLIRP, RPL19, RPLP1, RPS18

Markers, PMID 32961143 (1):
- SOX2 (SRY-box transcription factor 2)

Cell type: Stem cells, Brain
Subtypes: Mesenchymal stem cells; Neuroepithelial stem cells; Stem cells 1; Stem cells 2; Stem cells 3
Papers: Endothelial, pericyte and tumor cell expression in glioblastoma identifies fibroblast activation protein (FAP) as an excellent target for immunotherapy | Generation of cortical neurons through large-scale expanding neuroepithelial stem cell from Human pluripotent stem cells | Organoid single-cell genomic atlas uncovers human-specific features of brain development | Deconstructing Stepwise Fate Conversion of Human Fibroblasts to Neurons by MicroRNAs
